# GTEx Colon 20-29 vs 40-49

Organism: Homo sapiens
Source: Enrichr library GTEx Aging Signatures 2021
Set type: genes differentially expressed between older and younger samples
Resource: https://gtexportal.org/

Up-regulated or higher (250):
ABCB5, ACADL, ADARB2, ADGRF5P1, ADH7, AGBL1, AMY1B, AMY2A, ANGPT4, ANGPTL5, ANP32BP1, AQP7P2, BAALC-AS2, BBOX1, BNIP3P30, BTBD16, C1QL4, C8orf34, CACNA2D3-AS1, CAP2P1, CAPZA3, CCDC178, CCL3L3, CCN5, CD1E,
CD207, CD70, CDKN2A, CELA2A, CELA3A, CELA3B, CFAP221, CFAP57, CFAP96, CGB7, CHL1-AS1, CLPS, CNGA3, COMP, CPA1, CPB1, CPB2-AS1, CRCT1, CSP2, CTRB1, CTRB2, CTRC, CYP4F60P, DOCK11P1, DUXAP8,
EDA2R, EEF1DP4, EGFL6, EMX2, ERICH2-DT, EYA4, FABP7, FAM138B, FAM153A, FAM180A, FAM187B, FAM187B2P, FAM99A, FGA, FGB, FGG, FMO2, FMO3, FOLH1, FOLH1B, FOXD1, FOXD3, FOXE1, FOXL2, GABRA5,
GC, GFRA3, GLB1L3, GP2, GPNMB, GUCY1B2, GXYLT1P5, HBA1, HBA2, HBB, HBD, HOXC10, HOXC11, HOXC8, HRH4, HS3ST2, HSFX1, HTRA4, IFITM4P, INS, INSYN2B, INTS4P1, INTS6P1, IQCF1, IRX6,
ISM1, ITGBL1, KCTD21-AS1, KCTD4, KIAA1210, KLHL38, KRT13, KRT39, KRT4, KRT78, LEP, LHFPL1, LINC00836, LINC00917, LINC01198, LINC01354, LINC01634, LINC01836, LINC01894, LINC01933, LINC01987, LINC02232, LINC02872, LMCD1-AS1, LMO7DN,
LOC100131939, LOC100132857, LOC100420803, LOC100506688, LOC100507334, LOC101927392, LOC101929130, LOC105378318, LOC112267859, LRP2, LVRN, LYPD2, MACC1-AS1, MARCO, MAS1LP1, MEOX2, MKX, MMP27, MRGPRE, MS4A14, MTCO3P43, MTHFD2P1, MUC16, NCRNA00250, NKX6-2,
NMBR, NOX4, NPIPA5, NPIPB2, NUTM2E, NXF3, OR10Y1P, OR51B4, OR56B4, OR7A5, OXCT1-AS1, P2RX2, PASD1, PAWRP2, PCP4, PGA3, PIWIL1, PLA2G1B, PLA2G5, PNLIP, PNLIPRP1, PNLIPRP3, PPIAP39, PPIAP67, PPP1R42,
PRND, PRSS1, PRSS2, PRSS37, PRSS55, PTCHD4, PTPRQ, PURPL, QRFPR, RBBP8P1, RHAG, RIPPLY2, RN7SL738P, ROCK1P1, RORB, RPL10P3, RPL13AP12, RPL18AP11, RPL23AP87, RPL27P9, RPL7L1P9, RPS10P8, RPS17P1, RPS3AP38, RPS4XP13,
RPS6KA2-IT1, RPSAP53, RPSAP61, RPSAP72, RTL3, SEC24AP1, SERPINB13, SFRP1, SFRP2, SFTPB, SHISA3, SHOX2, SLC12A1, SLC22A16, SLC39A12, SLC4A1, SLC66A1LP, SLC6A10P, SLCO1B3, SLN, SMCO3, SOX21-AS1, SPATA4, SPRR3, ST6GALNAC4P1,
SUPT20HL2, SYCN, TBX5, TCERG1L, TEDDM1, THNSL2, TMPRSS11B, TMPRSS11E, TNP1, TRAPPC3L, TRIM55, TSIX, TTLL9, UBE2D3P3, UNC5B-AS1, UROC1, USP6, VN1R85P, VSTM2B, XIST, ZNF610, ZNF676, ZNF99, ZSCAN4, ZSCAN5C

Down-regulated or lower (250):
SLC17A4, LINC02535, CR2, GAS8-AS1, C11orf86, CDHR5, EFNA2, UGT1A8, CKMT1A, CKMT1B, LAD1, CTSE, KRT18P52, CLDN3, FOSL1, PYY, SACK1F, LGALS4, ABHD12B, MACC1, ATOH1, UTY, FGFBP1, NPHP3-AS1, GOLT1A,
DDC, RNVU1-19, SMIM32, SI, SVOPL, LOC105375431, ATP2C2, HSD11B2, KRT8, GALNT5, MOGAT2, MMP1, PIGR, GCG, ISX, GPA33, SELE, GYG2P1, CLDN7, CLCA1, SLC6A7, TSPAN8, NEUROD1, SACK1E, GPRIN2,
SACK1B, FCGBP, KDF1, ATP10B, MUC12, IHH, GPX2, LCN2, MISP, NPIPB15, CYP2C19, USP9Y, FABP1, UGT2B7, MEP1A, MUC2, GUCY2C, CCL20, IL17REL, AGR2, RNF17, CD177, SLC26A3, GJB3, PKP3,
TNIP3, PDZK1IP1, EPS8L3, TTTY14, MS4A8, TREML2, AGR3, LGALS9B, LHFPL3, ITLN1, RN7SL600P, TCL1A, ESRP1, TUBAL3, TMEM82, SMIM24, COXFA4L3, ADAMDEC1, URAD, S100P, LOC100422204, B3GNT6, SLC44A4, ADTRP, NHERF4,
LGALS2, REG4, RPS4Y1, PPP1R14C, PLEKHG6, AKR1B10, PRSS8, FCRL1, TRIM15, TMPRSS2, SHH, BCL2L15, ARL14, CXCL13, CAPN13, GSTM1, HOXB13, PRKY, ZFY, SLC30A10, GCNT3, ADGRG7, TNFSF11, EHF, PLS1,
GGT6, E2F2, RXFP4, DDX3Y, SNORD83A, KCNV1, IL13, SPDEF, GPR15LG, EPCAM, MUC5B, SLC9A2, FOXA1, NXPE1, WNK4, CEACAM1, CDX1, PRL, CCL15, CASP5, UGT1A1, A1CF, LINC00261, DEFA5, TERT,
SGPP2, CXorf65, TRPA1, TINAG, DMBT1, LIPH, SLC39A5, ANKS4B, UGT2A3, PPP1R14D, GPS2P1, LRG1, TXLNGY, CGA, SFN, LRRC26, FOSB, ELF3, LGALS12, ST14, PLA2G12B, CBLC, AMN, CXCL5, FAM3D,
COL17A1, LINC02023, CHP2, CDH17, HOXB-AS4, SACK1H, RETNLB, PCSK9, TMEM89, MYO1A, CDHR2, SLC5A1, FUT6, NOX1, C9orf152, CSF3, LOC101929719, TMC5, LAMB3, MUC17, HAS1, UGT1A10, SCNN1G, KRT20, CDH1,
PRSS22, UCA1, KDM5D, SMIM33, NEU4, CIR1P2, MUC13, GRHL2, U2AF1, ACTL11P, ADIPOQ, BTNL8, TMPRSS4, ERN2, FABP2, CA1, CFTR, SLC6A19, FCAMR, LINC00402, GH1, OVOL2, LINC01970, TMSB4Y, FOXA2,
HNF1A-AS1, LINC01281, CLEC17A, ANKRD22, RNU4ATAC, F2RL1, KRT19, RAB25, HPDL, VIL1, KLKP1, CWH43, CLRN3, PLEK2, TMEM45B, TMEM61, HMGCS2, ARHGEF38, CEACAM5, SLC28A2, AOC1, EIF1AY, RRM2, NLRP2, BEST2
